podocyte differentiation
Sus scrofa, Gene Ontology annotations

The process in which a relatively unspecialized cell acquires specialized features of a glomerular visceral epithelial cell. A glomerular visceral epithelial cell is a specialized epithelial cell that contains 'feet' that interdigitate with the 'feet' of other glomerular epithelial cells.

Identifier: GO:0072112
Synonyms: glomerular visceral epithelial cell differentiation
Parent terms: is a renal filtration cell differentiation; is a glomerular epithelial cell differentiation
Child terms with annotated genes: podocyte development (4); metanephric podocyte differentiation (1)
Aspect: biological process
Evidence codes: IBA biological aspect of ancestor; IEA electronic annotation; ISS sequence or structural similarity

Genes annotated directly (2):
- WT1 (WT1 transcription factor): involved in, ISS
- PTPRO (protein tyrosine phosphatase receptor type O): involved in, IBA; IEA

Genes annotated directly: involved in, IEA (5):
- EDN1 (endothelin 1)
- EDNRA (endothelin receptor type A)
- PROM1 (prominin 1)
- KLF15 (KLF transcription factor 15)
- CD24

Further genes annotated to more specific terms (4):
- MYO1E (myosin IE)
- JAG1 (jagged canonical Notch ligand 1)
- NPHS2 (NPHS2 stomatin family member, podocin)
- NPHS1 (NPHS1 adhesion molecule, nephrin)
